Organism: Homo sapiens
Source: Enrichr library Virus-Host PPI P-HIPSTer 2020
Set type: human proteins that interact, or are predicted to interact, with a virus or viral protein
Resource: http://phipster.org/

Genes (18):
- APP (amyloid beta precursor protein)
- ATM (ATM serine/threonine kinase)
- BRCA1 (BRCA1 DNA repair associated)
- CSNK2A1 (casein kinase 2 alpha 1)
- ELAVL1 (ELAV like RNA binding protein 1)
- GRB2 (growth factor receptor bound protein 2)
- PFAS (phosphoribosylformylglycinamidine synthase)
- SFN (stratifin)
- SRC (SRC proto-oncogene, non-receptor tyrosine kinase)
- STAT1 (signal transducer and activator of transcription 1)
- STAT3 (signal transducer and activator of transcription 3)
- VCP (valosin containing protein)
- YWHAB (tyrosine 3-monooxygenase/tryptophan 5-monooxygenase activation protein beta)
- YWHAE (tyrosine 3-monooxygenase/tryptophan 5-monooxygenase activation protein epsilon)
- YWHAG (tyrosine 3-monooxygenase/tryptophan 5-monooxygenase activation protein gamma)
- YWHAH (tyrosine 3-monooxygenase/tryptophan 5-monooxygenase activation protein eta)
- YWHAQ (tyrosine 3-monooxygenase/tryptophan 5-monooxygenase activation protein theta)
- YWHAZ (tyrosine 3-monooxygenase/tryptophan 5-monooxygenase activation protein zeta)

Gene list: Adeno-associated virus - 5 DNA binding trs helicase (gene: Rep22)
